# Apex1 (apurinic/apyrimidinic endonuclease 1)

Organism: Mus musculus
Source: TFLink, small- and large-scale evidence

Targets (9):
Nfkb1, Blk, Ccl12, Ptgs2, Apod, Pax5, Rela, Tlr4, Bik
